Organism: Bos taurus
Source: Gene Ontology annotations
Aspect: biological process
Evidence codes: IBA biological aspect of ancestor; IEA electronic annotation

Genes annotated directly (1):
- VANGL2: involved in, IBA

Genes annotated directly: involved in, IEA (4):
- DVL1 (dishevelled segment polarity protein 1)
- DVL2 (dishevelled segment polarity protein 2)
- PRICKLE1
- RYK (receptor like tyrosine kinase)

GO term: Wnt signaling pathway, planar cell polarity pathway
A type of non-canonical Wnt signaling pathway in which Wnt binding to its receptor on the surface of a target cell results in the activation small G proteins such as Rho, Rac, and Cdc42 which, in turn activate effectors, including C-Jun N-terminal kinase (JNK) and Rho kinase (Rok). The signaling ends with change in the transcription of target genes and/or reorganisation of the cytoskeleton.
Identifier: GO:0060071
Synonyms: PCP pathway; planar cell polarity pathway; Wnt receptor signaling pathway, planar cell polarity pathway; Wnt receptor signalling pathway, planar cell polarity pathway; Wnt-activated signaling pathway, planar cell polarity pathway
Parent terms: is a non-canonical Wnt signaling pathway
